GO term: protein complex scaffold activity
Species: Aspergillus nidulans FGSC A4
Database: Gene Ontology annotations
Description: A structural molecule activity of a protein-containing complex component that serves to hold the complex together. Protein complex scaffolds are integral members of complexes.
Identifier: GO:0140378
Synonyms: protein-complex scaffolding activity; protein-containing complex scaffold activity
Parent terms: is a structural molecule activity
Child terms with annotated genes: MAP kinase scaffold activity (3); ubiquitin ligase complex scaffold activity (3)
Aspect: molecular function
Evidence codes: IBA biological aspect of ancestor; IEA electronic annotation

Genes annotated directly (4):
- ANIA_08698 (actin-related protein 2/3 complex subunit 4 family protein): enables, IBA; IEA
- nip1 (translation initiation factor eIF3 core subunit c): enables, IEA
- ANIA_07030 (phosphatidylinositol-3-phosphate-binding protein BEM1): enables, IBA; IEA
- ANIA_00306 (actin-related protein 2/3 complex subunit 2): enables, IBA; IEA

Genes annotated directly: enables, IBA (20):
ANIA_04894 ANIA_03620 ANIA_02459 ANIA_00154 ANIA_00794 tim44 prp8 ANIA_04085 ANIA_00922 ANIA_00292 ANIA_08232 ANIA_10953 ANIA_05969 csnB ANIA_01645 ANIA_06217 ANIA_10519 ANIA_02769 ANIA_10756 ANIA_01906

Further genes annotated to more specific terms (6):
ANIA_03815 ANIA_03939 ANIA_04926 ANIA_10008 culA pbsA
